GO term: pyrimidine nucleobase biosynthetic process
Species: Macaca mulatta
Database: Gene Ontology annotations
Description: The chemical reactions and pathways resulting in the formation of pyrimidine nucleobases, 1,3-diazine, organic nitrogenous bases.
Identifier: GO:0019856
Synonyms: pyrimidine base anabolism; pyrimidine base biosynthesis; pyrimidine base biosynthetic process; pyrimidine base formation; pyrimidine base synthesis
Parent terms: is a pyrimidine nucleobase metabolic process; is a nucleobase biosynthetic process; is a pyrimidine-containing compound biosynthetic process
Child terms with annotated genes: 'de novo' pyrimidine nucleobase biosynthetic process (9)
Aspect: biological process
Evidence codes: IBA biological aspect of ancestor

Genes annotated directly (3):
- CTPS1 (CTP synthase 1): involved in, IBA
- CTPS2 (CTP synthase 2): involved in, IBA
- UMPS (uridine monophosphate synthetase): involved in, IBA

Further genes annotated to more specific terms (8):
CAD, CMPK1, CPS1, DHODH, HP, MTOR, SHMT1, TYMS
